microRNA set: Hnf1a
Species: Mus musculus
Database: miEAA, miRTarBase mature

microRNAs (6):
- mmu-miR-24-3p
- mmu-miR-1954
- mmu-miR-544-3p
- mmu-miR-3089-5p
- mmu-miR-1195
- mmu-miR-1199-5p
